# Facial Dysmorphism, Hypertrichosis, Epilepsy, Intellectual/Developmental Delay, and Gingival Overgrowth Syndrome

Organism: Homo sapiens
Source: Rat Genome Database disease ontology annotations
Evidence codes: IAGP association of genotype and phenotype

FHEIG is caused by heterozygous mutation in the KCNK4 gene on chromosome 11q13. (OMIM)

Genes annotated directly (1):
- KCNK4 (potassium two pore domain channel subfamily K member 4): IAGP from OMIM

Identifier: DOID:9006075
Synonyms: FHEIG
Parent terms: is a intellectual disability; is a epilepsy; is a gingival overgrowth; is a hypertrichosis; is a Craniofacial Abnormalities
